# negative regulation of hyaluronan biosynthetic process

Organism: Bos taurus
Source: Gene Ontology annotations
Aspect: biological process
Evidence codes: IEA electronic annotation; ISS sequence or structural similarity

Any process that stops, prevents or reduces the frequency, rate or extent of hyaluronan biosynthetic process.

Genes annotated directly (2):
- CLTC (clathrin heavy chain): involved in, ISS
- TGFB1 (transforming growth factor beta 1): involved in, IEA; ISS

Identifier: GO:1900126
Synonyms: down regulation of hyaluronan anabolism; down regulation of hyaluronan biosynthesis; down regulation of hyaluronan biosynthetic process; down regulation of hyaluronan formation; down regulation of hyaluronan synthesis; down-regulation of hyaluronan anabolism
Parent terms: is a negative regulation of macromolecule biosynthetic process; is a negative regulation of carbohydrate metabolic process; is a regulation of hyaluronan biosynthetic process
Regulates: negatively regulates hyaluronan biosynthetic process
